# GLI3 (GLI family zinc finger 3)

Organism: Homo sapiens
Source: ChEA3 tissue library, heart
Content: genes co-expressed with the factor in samples of this tissue

Co-expressed genes (300):
FERMT1 SENP1 AFF2 NOS1AP RRM2 TBX4 USP42 CIT RFC5 NUCLEOLINP1 DCLRE1B CASP2 BTF3L4 HIC2 KIF24 GLI2 CTTNBP2 HUNK SAP130 ZBTB39 HJURP LYPD6 GINS1 LEF1 RP11-175P13.3
HMGXB4 SP1 CSNK2A2 ZC4H2 CSRP2 GINS2 GTSE1 NUP214 RP11-501C14.7 SIMC1 GPR19 TET3 DTL NEMP1 EZH2 PRR11 ARID1A NRP2 DNAJC19P8 KIF4A DRC2 RACGAP1 SKP2 RUNX1T1 CHST11
NCAPH SYT10 TANC2 PBX1 HMGA2 CBX5 NOL4L SDK2 BRPF3 KLF3P1 ARHGAP32 PABPC1P1 RNFT2 MYOCD HNRNPUL1 RPS12P27 ARHGAP19-SLIT1 PRIM1 POLE DCAKD SLC5A7 EPHB2 RAD54L2 ATP6V0A2 RAN
ARSDP1 CTCF BRAP BNIP3P27 PLAGL2 CTNND1 BTBD18 FBXO5 HASPIN IKZF4 EP400 PRICKLE1 H2AC16 ESPL1 DCDC2B MEX3A KDM6A ZFHX2 DUSP12 STOX1 CDC6 SRSF2 ZNF280B CCNJ LSM12P1
FOLR1 MCM10 CDCA3 PCDH7 BMPER E2F8 BAZ1B DDIAS RAD51AP1 SRSF3 NUP155 SPDL1 ZSCAN25 HEATR6 NCOA6 UGT3A1 TMEM88 MAK SLC35B4 SLC6A2 CYP2T1P SMC3 KIF23 RBM12 XKR5
KIF18A ZBED4 PPP1R10 HACD3 DNMT3A ALX1 SRSF7 MID1 CPAP AMER3 FIRRM ZNF516 ZNF695 ZNF134 TTLL4 EXO1 CSE1L RFC3 TCERG1 TYMS TMEM97 SLBP ZNF93 SGPL1 SLC25A17
ZNF618 SMC1A PAQR8 RPL6 VN1R81P POLR3B CREBBP NID2 JTBP1 WNT1 C1orf226 RP11-201O14.1 LSM14A H2AZ1 FADS1 CCNA2 ZNF473 DDX18 POLD3 AC008264.4 CBLN2 EMC3-AS1 CTC-421K24.1 FSHR PLPPR5
JAG1 ATXN2 SMARCA4 ZNF207 SETP10 CELF1 TCF7L2 GATAD2B PSTK CKAP2L SRRM1 SEC61A2 BCL9 MSH5 UMPS NUP50 SIN3A RPRD2 FAM193A GPC6 RFWD3 ANKRD61 MCM8 FAM89A DUSP6
YWHAE LRRC55 POTEI FARP1 CBL CTC-359D24.3 PHACTR4 PSPC1 ALDH7A1 DHFRP1 KIAA0753 ZSWIM6 CDC25A RPS3AP43 NUP153 CDK4 FANCA ZNRF3 RIBC2 SFPQ SKA3 DDX55 SPIN4 RPL15 SKA1
CHAMP1 ARID2 SIAH3 CREB3L2 KB-1907C4.2 ACP3 TTC28 KCNA1 ZMYND8 RP11-43D4.2 KMT2D MAPK1IP1L DTYMK GPR50 AUTS2 POM121C SNRNP200 RP11-820K3.4 DNAJB7 CHD8 TDRP MCM6 PHC1P1 TSPYL3 RPS3AP34
APEX1 POGK SYNRG RNF38 ISL1 RP1-145M24.1 ARHGAP19 RP11-792A8.3 CEP72 CFAP221 BACH2 DPYSL5 WBP11 STIL RP11-615I2.3 ZNF608 FANCD2 NETO1 MASTL MAT2A LAMA1 AC021876.4 IPO9 FRAS1 FOXM1
AL590762.6 CHEK1 EIF2B1 ZMYM3 RP11-62J1.3 RIOK1 ZNF532 CGNL1 RP11-93M12.1 RP1-27O5.3 CENPP SCAF4 ALG8 RCOR1 FBXL14 ZNF689 CAPRIN1 CCNB2 KRT18 REST RPS15A ASH2L IGF2BP2 SHROOM2 PRDM6
